Organism: Homo sapiens
Source: miEAA, NPInter mature

microRNAs (12):
hsa-miR-499a-3p hsa-miR-28-3p hsa-miR-587 hsa-miR-539-5p hsa-miR-4263 hsa-miR-155-3p hsa-miR-338-3p hsa-miR-647 hsa-miR-2276-3p hsa-miR-548s hsa-miR-505-3p hsa-miR-642a-5p

microRNA set: SNAP29
